Organism: Homo sapiens
Source: Harmonizome dataset GeneRIF Biological Term Annotations
Set type: biological term
Association: gene-biological term associations from literature-supported statements describing functions of genes
Measurement: association by literature curation

Genes (146):
- ABCG2 (ATP binding cassette subfamily G member 2 (JR blood group))
- ADAM28 (ADAM metallopeptidase domain 28)
- ADAR (adenosine deaminase RNA specific)
- AMBN (ameloblastin)
- AMELX (amelogenin X-linked)
- ANKRD11 (ankyrin repeat domain 11)
- AOC3 (amine oxidase copper containing 3)
- ASPN (asporin)
- ATF1 (activating transcription factor 1)
- ATF2 (activating transcription factor 2)
- BAX (BCL2 associated X, apoptosis regulator)
- BCL2 (BCL2 apoptosis regulator)
- BGLAP (bone gamma-carboxyglutamate protein)
- BMP2 (bone morphogenetic protein 2)
- BSG (basigin (Ok blood group))
- CCN2 (cellular communication network factor 2)
- CCN3 (cellular communication network factor 3)
- CD14 (CD14 molecule)
- CDH1 (cadherin 1)
- CDKN2A (cyclin dependent kinase inhibitor 2A)
- CNR1 (cannabinoid receptor 1)
- CNR2 (cannabinoid receptor 2)
- COL1A2 (collagen type I alpha 2 chain)
- COMT (catechol-O-methyltransferase)
- CREB1 (cAMP responsive element binding protein 1)
- CXCL10 (C-X-C motif chemokine ligand 10)
- CXCL12 (C-X-C motif chemokine ligand 12)
- CXCR3 (C-X-C motif chemokine receptor 3)
- CXCR4 (C-X-C motif chemokine receptor 4)
- DDIT3 (DNA damage inducible transcript 3)
- DLL1 (delta like canonical Notch ligand 1)
- DLX3 (distal-less homeobox 3)
- DLX5 (distal-less homeobox 5)
- DSPP (dentin sialophosphoprotein)
- EDA (ectodysplasin A)
- EDA2R (ectodysplasin A2 receptor)
- EFNB1 (ephrin B1)
- EFNB2 (ephrin B2)
- ENAM (enamelin)
- ESRRB (estrogen related receptor beta)
- F2R (coagulation factor II thrombin receptor)
- F2RL1 (F2R like trypsin receptor 1)
- FAM20A (FAM20A golgi associated secretory pathway pseudokinase)
- FAM20C (FAM20C golgi associated secretory pathway kinase)
- FGF2 (fibroblast growth factor 2)
- FGF23 (fibroblast growth factor 23)
- FGF3 (fibroblast growth factor 3)
- FGF8 (fibroblast growth factor 8)
- FGFR1 (fibroblast growth factor receptor 1)
- FN1 (fibronectin 1)
- FOSL2 (FOS like 2, AP-1 transcription factor subunit)
- FOXC1 (forkhead box C1)
- FOXN3 (forkhead box N3)
- GJA1 (gap junction protein alpha 1)
- GSTA1 (glutathione S-transferase alpha 1)
- HSPA5 (heat shock protein family A (Hsp70) member 5)
- HSPB1 (heat shock protein family B (small) member 1)
- IBSP (integrin binding sialoprotein)
- IGF1 (insulin like growth factor 1)
- IGF1R (insulin like growth factor 1 receptor)
- IL10 (interleukin 10)
- IL1A (interleukin 1 alpha)
- IL1B (interleukin 1 beta)
- KDM6B (lysine demethylase 6B)
- KITLG (KIT ligand)
- KLF4 (KLF transcription factor 4)
- LEP (leptin)
- LEPR (leptin receptor)
- LHX8 (LIM homeobox 8)
- LOXL2 (lysyl oxidase like 2)
- LTF (lactotransferrin)
- LYZ (lysozyme)
- LYZL2 (lysozyme like 2)
- MAOB (monoamine oxidase B)
- MAPK14 (mitogen-activated protein kinase 14)
- MC1R (melanocortin 1 receptor)
- MET (MET proto-oncogene, receptor tyrosine kinase)
- MIR200A (microRNA 200a)
- MIR34A (microRNA 34a)
- MMP13 (matrix metallopeptidase 13)
- MSX1 (msh homeobox 1)
- MSX2 (msh homeobox 2)
- MTNR1A (melatonin receptor 1A)
- MTOR (mechanistic target of rapamycin kinase)
- MUC1 (mucin 1, cell surface associated)
- MUC5B (mucin 5B, oligomeric mucus/gel-forming)
- MUC7 (mucin 7, secreted)
- NES (nestin)
- NEWENTRY
- NF1 (neurofibromin 1)
- NFE2L2 (NFE2 like bZIP transcription factor 2)
- NFIC (nuclear factor I C)
- NOD1 (nucleotide binding oligomerization domain containing 1)
- NOD2 (nucleotide binding oligomerization domain containing 2)
- NOS2 (nitric oxide synthase 2)
- NOS3 (nitric oxide synthase 3)
- NOTCH1 (notch receptor 1)
- ORAI1 (ORAI calcium release-activated calcium modulator 1)
- P2RX3 (purinergic receptor P2X 3)
- PAX9 (paired box 9)
- PCNA (proliferating cell nuclear antigen)
- PHEX (phosphate regulating endopeptidase X-linked)
- PIN1 (peptidylprolyl cis/trans isomerase, NIMA-interacting 1)
- PITX2 (paired like homeodomain 2)
- PLAT (plasminogen activator, tissue type)
- PLAU (plasminogen activator, urokinase)
- POU5F1 (POU class 5 homeobox 1)
- PTGFR (prostaglandin F receptor)
- PTGS2 (prostaglandin-endoperoxide synthase 2)
- PTHLH (parathyroid hormone like hormone)
- RELN (reelin)
- RIGI (RNA sensor RIG-I)
- RUNX2 (RUNX family transcription factor 2)
- SACK1H (scaffolding CK1 anchoring protein H)
- SCN9A (sodium voltage-gated channel alpha subunit 9)
- SERPINB5 (serpin family B member 5)
- SIRT1 (sirtuin 1)
- SLC7A11 (solute carrier family 7 member 11)
- SMAD2 (SMAD family member 2)
- SMAD3 (SMAD family member 3)
- SMOC2 (SPARC related modular calcium binding 2)
- SP1 (Sp1 transcription factor)
- SP7 (Sp7 transcription factor)
- SPARC (secreted protein acidic and cysteine rich)
- STAT1 (signal transducer and activator of transcription 1)
- STAT3 (signal transducer and activator of transcription 3)
- STIM1 (stromal interaction molecule 1)
- TERT (telomerase reverse transcriptase)
- TGFB1 (transforming growth factor beta 1)
- TGFB2 (transforming growth factor beta 2)
- TGFBR1 (transforming growth factor beta receptor 1)
- TIMP1 (TIMP metallopeptidase inhibitor 1)
- TLR4 (toll like receptor 4)
- TMSB4X (thymosin beta 4 X-linked)
- TNF (tumor necrosis factor)
- TNFRSF11B (TNF receptor superfamily member 11b)
- TP53 (tumor protein p53)
- TP63 (tumor protein p63)
- TRPA1 (transient receptor potential cation channel subfamily A member 1)
- TRPM8 (transient receptor potential cation channel subfamily M member 8)
- TRPV1 (transient receptor potential cation channel subfamily V member 1)
- TSC2 (TSC complex subunit 2)
- VEGFA (vascular endothelial growth factor A)
- WDR72 (WD repeat domain 72)
- WNT10A (Wnt family member 10A)
- WNT6 (Wnt family member 6)

Set: dental
